RPL7AP9 (Homo sapiens): relations recorded in curated interaction databases

RPL7AP9 interacts with CAND1 (BioGRID) [PMID 21145461]; COPS5 (BioGRID) [PMID 21145461]; COPS6 (BioGRID) [PMID 21145461]; CUL1 (BioGRID) [PMID 21145461]; CUL2 (BioGRID) [PMID 21145461]; CUL4B (BioGRID) [PMID 21145461]; CUL5 (BioGRID) [PMID 21145461]; DCUN1D1 (BioGRID) [PMID 21145461]; NEDD8 (BioGRID) [PMID 21145461].